ganglioside GM2 binding
Macaca mulatta, Gene Ontology annotations

Binding to ganglioside GM2.

Identifier: GO:1905574
Parent terms: is a carboxylic acid binding; is a ganglioside binding
Aspect: molecular function
Evidence codes: IEA electronic annotation

Genes annotated directly (1):
- PSAP (prosaposin): enables, IEA
